# ASPH

Organism: Homo sapiens
Source: Harmonizome dataset Pathway Commons Protein-Protein Interactions
Set type: interacting protein
Association: protein-protein associations from low-throughput or high-throughput protein-protein interaction data
Measurement: association by data aggregation

aspartate beta-hydroxylase. This gene is thought to play an important role in calcium homeostasis. The gene is expressed from two promoters and undergoes extensive alternative splicing. The encoded set of proteins share varying amounts of overlap near their N-termini but have substantial variations in their C-terminal domains resulting in distinct functional properties. The longest isoforms (a and f) include a C-terminal Aspartyl/Asparaginyl beta-hydroxylase domain that hydroxylates aspartic acid or asparagine residues in the epidermal growth factor (EGF)-like domains of some proteins, including protein C, coagulation factors VII, IX, and X, and the complement factors C1R and C1S. Other isoforms differ primarily in the C-terminal sequence and lack the hydroxylase domain, and some have been localized to the endoplasmic and sarcoplasmic reticulum. Some of these isoforms are found in complexes with calsequestrin, triadin, and the ryanodine receptor, and have been shown to regulate calcium release from the sarcoplasmic reticulum. Some isoforms have been implicated in metastasis. [provided by RefSeq, Sep 2009] (NCBI Entrez Gene Database, 444)

Genes (1198):
U2AF2, SPTLC1, EXOSC7, RAB1B, PRPF4, PRDX1, MCM4, PSPC1, PHGDH, TMEM205, ACOT8, SNRNP70, DDX5, CALU, VAMP2, PLRG1, SDHA, SF3B1, DRG1, HSPA1B, DRC4, EMG1, CYB5R3, EIF4E, CCDC47,
MRM1, PARP2, RARS1, HNRNPH2, HARS1, POP1, EIF3I, SNRNP200, UFL1, EXOC4, TUBA4B, PRPF3, RPL26, RPA3, DSG1, PSMA2, SERPINH1, CPSF6, RAB3C, SLIRP, ATP1B3, HSPBP1, TOP1, PFDN2, MMS19,
HYOU1, SQOR, RNASEH1, EPHX1, CAVIN1, BMS1, ANKAR, CANX, CPSF7, EEF1G, DDB1, RCC1, PNO1, SMU1, EIF3A, LUC7L2, USP39, TUBB8, HNRNPA1, PEBP1, GDI2, RPS26, NSUN2, COXFA4, IMMT,
NOLC1, UBE2S, AKAP1, ATG4B, SREK1, SPATS2L, TNPO2, EIF3K, TMEM33, PSMB2, PCBP2, SLC1A5, DDX3Y, MAP1LC3A, UBA52, SFXN1, SERBP1, COX17, POLR3F, RPS18, SRSF11, EEF1A1, PHB2, DDAH1, STK4,
MRPS27, TRIM28, HNRNPUL2, SLC7A5, C1QBP, PTRH2, RPLP1, DHRS7, G3BP2, SNRPD1, LETM1, NOB1, ECPAS, CDC37, CKB, PLOD3, TRMT6, ILF2, COX6C, SNRPD3, SEC61B, TRMT61B, DHCR7, GATAD2A, UBC,
DAP3, CYB5B, ST13, TIMMDC1, RPL26L1, POLR1C, CCT7, EIF3G, SSR4, POLR2C, P4HB, KDELR2, TSN, GLG1, DAZAP1, TFB2M, CCT5, MARS1, RPN1, PPP6R3, MSR1, NARS1, MRPS23, CPLX1, MLF2,
TMEM109, TM9SF2, PPP1R10, DECR1, TARDBP, FAM120A, CDC45, MRPS7, U2SURP, ABT1, PPP6C, STAT1, PKP3, TSR1, KRT73, YBX3, GRB10, APP, IGF2BP1, RPL38, TP53, TOX4, SNRPF, QARS, RAB6A,
TUFM, NBR1, EIF4A1, ATIC, TMPO, DDX56, DPM1, PUF60, ALG1, HSD17B12, IGF2BP2, DDX46, CRNN, PTPN11, MCM5, MBD3, MAGED2, AIMP1, HRNR, POLR2A, SRRT, PAFAH1B1, ZC2HC1A, MOGS, MRPL11,
HNRNPU, CCAR1, EIF3H, CDC5L, MRPS35, HNRNPA2B1, STIP1, SLTM, PBXIP1, SND1, PSMB1, DTYMK, MTA1, MTA2, RPL23A, FKBP8, ATP5MG, IQGAP1, EPRS1, PTCD3, TOMM22, FAM162A, ANXA2, INA, NUDT3,
HSD17B4, SLC3A2, YBX1, DDX28, DTD1, EIF4H, TCEAL2, DAD1, HEXIM1, DNAJA2, ESYT2, CHP1, ZRANB2, POLR2B, TUBB4A, NELFA, API5, NFAT5, MRPL12, RANBP9, COPB1, DUS3L, CDIPT, SRSF2, CCT8,
COPG2, RFC3, RAB10, VAPA, DNAH1, RBM10, RBM26, NOP16, EEF1D, BCAS2, GTF2I, RPL7, UBE3B, DDX50, RPS11, MORF4L2, CAD, SLC25A21, RPL8, PSMD3, RNH1, LSM14A, POLR2H, STAT2, PSMA7,
CCT2, PEG10, CEP78, METTL16, VARS2, IRAK1, S100A10, DNAJC9, MYBBP1A, LAGE3, POLR2I, MCM3, MAGT1, SNRPD2, TUBB6, SLC25A18, GEMIN4, DDB2, ADD3, PSMA1, UQCRC2, RPL27, GSTM1, CEPT1, ATP5PF,
FEN1, STRAP, ITGA11, NSUN4, SRPRB, CTCF, TWF2, SEPTIN7, SSR3, HMGB2, RPS12, PSMA4, PGRMC1, NOC4L, HNRNPH3, MTREX, DNAJB1, IFIH1, SYNGR1, H3-3A, CHERP, PPIG, POLR1A, UBAP2L, NOP53,
PDF, NEFM, AUH, KCTD12, DDX1, GEMIN5, CAB39, ANXA1, ARL8A, IARS1, NEK9, RPS4X, MRPS17, RPS25, RPL36A, LIG3, SRSF6, CLN6, ATP5PD, TXN, MRPS2, ATP5MF, PRRC2C, BOLA2, HP1BP3,
MRPS26, RHBDD2, GNL3, CPT1A, NELFCD, SLC25A10, FLNC, TMX1, OSGEP, NAT10, ACLY, SQSTM1, RBM12, HSPA8, POLDIP3, RBM39, HNRNPLL, HS2ST1, SLC39A7, ATXN10, SLC25A22, RUVBL2, EIF3F, IGHG1, FIP1L1,
PRKCI, HSDL2, EEF1E1, LRRC47, PCNA, NOMO3, ZFR, POP5, MACF1, HSPH1, SCAF4, FMR1, TTC1, AP1G1, TUBB, LAD1, CFL1, CRYBG1, MRPL9, EIF3M, LMAN1, PTBP3, MARCKS, EFTUD2, SLC25A1,
EXOSC5, H1-4, STUB1, KRTCAP2, EXOC1, DECR2, SARS2, TIMM23, NAA38, HUWE1, ECH1, SYNJ2BP, DDX42, CNP, EMD, HACD3, SCO2, RPL15, ADD1, DNAJA1, RTRAF, SKP1, RPS13, FASTKD2, SLC2A1,
EPB41L2, ZFP91, POLR3D, POU2F1, MATR3, FOXK1, ATP1A1, REPIN1, DNM1, RRP12, MTDH, RPS27, PEA15, SF3B5, DCD, LSM7, ZNG1F, LSM6, GCN1, PABPN1, DDRGK1, RPS28, NDUFAF3, LSM3, TFPI,
SNRPA, UTP23, SVOPL, GTF3C4, SEC61A1, CDC42EP1, TSLIG3A, PARS2, NDUFA5, PGK1, XRCC1, DNAJC13, TUBA1C, GTF3C6, LZTR1, RPS6, DHCR24, MRPS18B, RFC1, TRAP1, VAT1, RSL1D1, PRRC2A, SRSF7, USP7,
PNKP, GPATCH4, FANCI, IGF2BP3, UTP3, SMARCAL1, HNRNPM, NUP93, PCP4L1, METTL1, S100A11, H1-0, STAU1, THBS1, RCN2, HKDC1, EPB41L1, PLK1, EIF5A, DDX27, SCAMP3, CWF19L1, FUNDC1, EIF3B, CCDC59,
TCP1, ZNF326, ATP5MK, PHB1, GDI1, DKC1, RAB11A, AURKB, TRDN, ALB, RAD54L2, GTPBP10, EIF3E, APEX1, H1-3, NARS2, RPA2, GEMIN2, LSM2, CSDE1, DDX55, COX4I1, FAF2, RRS1, SLC25A5,
CEP290, SLC25A33, CHCHD6, CHD4, DPY30, PLEC, SSBP1, MARK2, TRMT61A, DDX54, DYNLL1, FUS, UHRF1, HNRNPD, C3, EIF4G1, CUL3, EWSR1, TIMM50, HNRNPK, PI4KA, RFC4, SRSF1, LONP1, MRPS28,
HEXIM2, HNRNPL, MAP4K4, VIM, CLINT1, PLCD3, GTF3C5, SLC1A3, SEPTIN9, FGFBP1, SMC3, HIGD1A, ESRP2, KEAP1, YWHAE, WDR6, RUVBL1, PNKD, THUMPD1, MAP1B, RBMX, FUBP3, CHTF18, TJP2, POP4,
HBA2, TRMT112, HEATR1, ARRB1, CSNK2B, PRKDC, FAM186B, SMURF2, RAMAC, RPS10, NIPSNAP1, RPS3, RPL19, IMP3, DHX38, GTF3C3, SAFB2, PRPF19, PUS7, SF3B3, TUBB2B, SLC25A6, ENPP1, MRPL48, SEC22B,
TWNK, BZW1, UBE2V1, LAMP1, CRISPLD2, CALCOCO2, TNPO3, LAMA5, TRIM29, LLGL1, EIF5B, XRCC5, SUPV3L1, AIFM1, RECQL, NPM1, MRPL40, CLPB, TMEM160, CENPV, MPHOSPH10, PPP3R1, HSP90AA1, MDH1, FSCN1,
RPL22, TIA1, FARP1, LSM1, RPP38, GTF2B, SNRPB2, SNRPE, DPYSL2, MRPS12, CLPP, DDX6, MRPS16, BCLAF1, NUSAP1, SLC37A4, MTHFD2, CAVIN3, RBM3, GUF1, RPS4Y2, HNRNPA3, RPS9, PRMT1, HMGB3,
HLA-H, POLR3H, NDUFA8, MRPL22, POLR2D, STRBP, NUDT21, CELF1, HPSE, STT3A, TECR, FANCD2, SNRPC, RAB5C, SLC27A2, RAB14, RPL35, RRBP1, ATP5F1C, PTBP1, SGPL1, HNRNPC, SET, RPS24, ATP6V1G2,
RAD23A, PIP4K2A, NOA1, LYAR, PGD, ARID3B, EIF3L, LIN28B, BLOC1S5, CCDC124, XPOT, PSMB6, CCT6A, TRIM56, CHCHD3, H1-5, HNF1A, YME1L1, PCBP1, MRPS34, HNRNPDL, ESYT1, CSE1L, NDUFAF4, TMED10,
CIRBP, ELOB, ATP5PO, RPL12, RPUSD2, KPNB1, SRSF3, CPSF1, NPLOC4, CCDC85C, VDAC1, PPP1CA, SOX15, SDAD1, ALDOA, PATL1, GID8, EIF2S1, SHMT2, SMARCA5, CALB1, FLG2, THRAP3, ASCC3, NDUFS7,
IMPDH2, ASF1A, ZMPSTE24, TBL2, MSH3, ACOT9, NSMAF, HARS2, FBL, MYO1C, MTFMT, H4C6, IFI16, KRT4, RPSA, TIMM13, HMGA1, STK3, VDAC2, LARP1, RPL4, TMED2, NELFB, DDX21, COL17A1,
PPP2CB, AGK, KIFC1, GIGYF1, NDUFA13, IPO7, SEC16A, RBM42, RPL17, MRPS18C, NME1, SLC25A13, PSMD2, RTCA, SV2A, ZNF787, ATP5PB, MICOS13, RPL23, PGRMC2, RPLP0, MAIP1, MAP1S, ZC3H4, NMT1,
SRSF4, KHDRBS1, MPG, GRSF1, NOC2L, TSLIG2, PSMA3, GAPDH, RBBP7, GPKOW, EEF1B2, UBE2C, DARS1, IK, RAB7A, HNRNPAB, MAD2L1, COX11, UBE2K, NCAPD3, PSMC2, EXOSC4, DDX47, SYN2, QDPR,
TRMT2A, EIF2S3, HSP90AB1, STAT3, RFC5, PRPF6, RAB35, CSTF1, EPPK1, HM13, MRPL18, TNS2, DIS3, RPA1, ZCCHC3, SFPQ, DNAJC11, EXOSC6, NUP188, BYSL, RPP30, HSPA4, SF3B2, MRPL41, RPL24,
CCDC86, PABPC1, LUC7L3, PPP2CA, TAGLN2, NXF1, MGME1, FOXK2, GRWD1, GTPBP1, RANBP1, ZC3HAV1, HNRNPH1, ESF1, RARS2, SF3B4, HNRNPF, CSTF3, KARS1, ARID3A, RPL6, CSTF2, MRPL15, TSLIG3B, PSMD6,
MRPL16, PUM3, UQCRC1, NDUFS3, MAP4, LMAN2, SLC25A4, ATP5F1D, PNPLA6, TIAL1, DDX18, SRSF9, SDF4, CDK2AP1, TPI1, RBM27, LDHA, RPS15, SRP14, LRRC59, FYCO1, PPP2R5E, STXBP1, C19orf53, RBM15,
BPNT1, NONO, MICU1, IQCB1, GTF3C2, POLG, RAB3GAP2, PRPF8, HMGA2, AUP1, EMILIN3, NDUFS2, ATP5F1A, SH3BGRL2, MICU2, YWHAZ, DBR1, DNAJA4, MRPS15, NOS2, GNB3, TMEM214, AGBL1, PPP2R1B, PES1,
BSG, NME2, CDC42, LUC7L, XRN2, MAP1A, A1CF, ILF3, ERP44, BCAP31, RPL10, MSH6, CHEK1, CNBP, CMAS, RBBP4, POLRMT, RPN2, COX5A, DHX15, FUBP1, SSR1, NOC3L, GPC4, RPS2,
RPL29, CLTA, DIS3L2, TRIM21, GLUD1, EIF2AK2, RAB21, STOML2, LPCAT2, HSPA5, POLR1G, SDF2L1, PPP2R1A, TFRC, ABCF1, POLR3C, HSPA4L, PSMA6, LDHAL6A, ATXN2L, SOX9, USP10, RFC2, MRPS14, TDRD5,
SPATA24, NUP205, U2AF1, MRPS31, ELAVL1, ABHD10, PEG3, RPL36, AP2A1, LRPPRC, MSH2, HNRNPR, PATZ1, FXR1, CALM1, PSMB3, POLR2E, DHRS2, EIF3C, TRAFD1, VCP, M6PR, THOC2, RASSF5, XRCC6,
POLD1, FBXO2, GAR1, IQGAP3, ME2, SRSF5, EIF4B, SART1, LYPLAL1, RPL21, HSPA9, CNTNAP2, SMARCC1, PRP4K, RPL32, NUCLEOLIN, RXRB, TUBB3, RPS23, EHHADH, TSLIG3C, RPL27A, TOMM70, TARS2, RPL7A,
TUBA4A, CKAP5, RPS3A, OXCT1, SNU13, FAR1, NEDD4, DHRS7B, GANAB, ZCCHC8, NELFE, BUD23, DHX16, POLDIP2, PUS1, DHX9, FLNA, NOM1, FN1, POLR3B, SLC25A12, SLC25A11, RTCB, SNRPA1, HSPA6,
CAPRIN1, UTP14A, FH, PLOD1, ABHD12, RPS14, SF3A3, DIP2B, DDX23, EIF2S2, PECR, RFT1, AFG3L2, COBLL1, MED1, CCT4, SRP9, VAMP3, DDX3X, CCT3, RNMT, YTHDF2, ERLIN2, LYZ, PHF5A,
SUPT5H, NAP1L1, RPS4Y1, BAX, CKAP4, SMC4, RBM19, HMGB1, AIMP2, CPSF2, GNAI1, HNRNPA0, ZC3H11A, HNF4A, PCYOX1, PYCR3, GTF3C1, TIMM10, PCP4, PARP1, GUK1, SMN2, TRIM25, ZC3H15, H1-2,
CHCHD1, RPL13, PELO, ATP2A2, MAG, CPT2, DNAJC7, NOP56, FHOD1, TRA2B, RPL5, EIF3D, MAPRE1, MLLT11, RAB3GAP1, SSB, HTT, KPNA2, DNAJB11, RBM14, GCDH, ERC2, PSMC5, DDX39B, CHLSN,
NIPSNAP2, H1-10, ALYREF, ARCN1, G3BP1, TUBA1A, PRPF31, POLR3A, ENO3, SUB1, EML4, LOX, YWHAB, TUBA1B, ANGPT2, SLC5A3, RPS17, AKAP8, MRPS9, AKAP8L, KHSRP, HDLBP, ELOC, XPO5, DSP,
SLC25A3, SACM1L, NOP9, H1-1, EEF2, CKM, RPS7, COLGALT1, TJP1, LTN1, RPL18, MAT2A, MAGED1, ACTB, COPA, GRB7, PSMB5, SYNCRIP, GNL2, NFATC2IP, HIRIP3, UCHL1, MARCKSL1, SLC25A19, RPL31,
HSPB1, SAV1, LARP4, DDX17, TMLHE, RPL3, MRPL38, HADHB, TUBB2A, SRPRA, DDOST, RBM17, TAF15, BAG2, RPS8, CKMT1A, ADRM1, LARS1, ATG4A, RPS15A, HADHA, GTF2E1, RAB1A, EPDR1, GTF2E2,
IRS4, XPO1, PSMB7, NOP14, OSBPL8, LSM14B, CLPX, PPP2R5C, CTNND1, RPLP2, RPS29, SF3A1, PSMA5, ERI1, TUBB4B, SLC16A1, PGAM1, MYH9, TFAM, ATAD3A, HAX1, SYNE1, POLR3E

Link: http://www.ncbi.nlm.nih.gov/gene/444
